Organism: Homo sapiens
Source: Enrichr library Rare Diseases AutoRIF ARCHS4 Predictions
Set type: genes associated with a disease
Resource: https://amp.pharm.mssm.edu/geneshot/

Genes (200):
ITIH1, ACSL1, APOA5, ALDH4A1, VNN1, ACSM5, FMNL1, RP4-608O15.3, CXCR1, CPB2, CYP2C8, MAT1A, AGXT, INHBC, F11, SERPINC1, ARAP1, SERPINA1, ACSM2B, LRRC25, CTDSP1, HSD17B6, SIGLEC9, NFAM1, ARHGAP45,
F5, ARHGAP30, ARHGAP27, TF, UROC1, HAL, ADH4, PAH, HGFAC, GMIP, AFM, APOC1, SLC2A2, VTN, ACSM2A, F9, HLA-A, NADK, CFB, PON1, F13B, HCLS1, ABCG8, ABTB1, AMBP,
ORM2, PGLYRP2, CFHR4, AOX1, MBL2, ITGAX, LILRB3, F7, AKR1C4, ADH1A, CYP2A6, GLT1D1, LRG1, C6, ASGR2, FGB, AOAH, TLR2, UGT2B10, HGD, FGL1, CD302, CFHR3, FGG, SLC25A47,
ARG1, ASGR1, BHMT2, LSP1, ITIH4, CYP2C9, TDO2, ACOT12, APCS, SAA4, TCIRG1, CYP8B1, C3P1, SLCO1B1, SMAP2, CPPED1, KNG1, C4B, SELPLG, BAAT, RP5-966M1.6, CFP, CYTH4, FGA, FCGR3A,
ANG, TMPRSS6, TNFRSF1B, CYP2E1, APOF, F2, FGR, CHST15, HPD, HAO1, CORO1A, SERPINA4, MSRB1, HLA-C, ITIH2, CFI, VSIR, C9, APBB1IP, MTND4P20, THEMIS2, PLGLB2, APOBR, CYP4F3, SLC22A1,
ADGRE5, MYO1F, PLCB2, LAPTM5, ITIH3, IL17RA, G6PC1, APOC2, PTAFR, NCF2, SERPIND1, HPR, GYS2, SPI1, HPX, ABCB4, PIK3R5, CSF2RB, GLYCTK, PLG, LITAF, C1RL, C5, WAS, ZDHHC18,
CFHR5, EVI2B, APOC4-APOC2, HRG, STAT6, ADH6, FCN2, DPYS, VNN2, SLC22A7, HAO2, CFHR2, CTSS, IL6R, MST1, C4BPA, PRODH2, ABCB11, FPR1, UGT2B4, SERPINF2, ORM1, UGT1A4, HPN, CYTH1,
GPSM3, AGT, HLA-E, FTCD, APOH, HCK, PROC, CFH, FMO3, NCF1B, SLC38A3, C8B, ARRB2, CYP4A11, P2RY13, C4A, TAT, DPEP2, AQP9, C2, TLR8, ADAM8, ANGPTL3, C8A, UGT2B7

Gene list: Multifocal fibrosclerosis
